GO term: fatty acid 2-hydroxylase activity
Species: Rattus norvegicus
Database: Gene Ontology annotations
Description: Catalysis of the hydroxylation of the C-2 position in a fatty acid. The 2-hydroxylation may occur on free fatty acids or within the fatty acyl chain of a sphingolipid.
Identifier: GO:0080132
Synonyms: fatty acid alpha-hydroxylase activity
Parent terms: is a oxidoreductase activity, acting on paired donors, with incorporation or reduction of molecular oxygen, another compound as one donor, and incorporation of one atom of oxygen
Child terms with annotated genes: free fatty acid 2-hydroxylase activity (1); 4-hydroxysphinganine ceramide fatty acyl 2-hydroxylase activity (1)
Aspect: molecular function
Evidence codes: IBA biological aspect of ancestor; IEA electronic annotation; IMP mutant phenotype; ISO sequence orthology; ISS sequence or structural similarity

Genes annotated directly (1):
- Fa2h (fatty acid 2-hydroxylase): enables, IMP PMID:17901466; IEA; ISS; IBA; 1 more
